Organism: Schizosaccharomyces pombe
Source: Gene Ontology annotations
Aspect: molecular function
Evidence codes: IEA electronic annotation

Genes annotated directly (1):
- sul1 (sulfate transporter): enables, IEA

GO term: secondary active sulfate transmembrane transporter activity
Enables the secondary active transfer of sulfate from one side of a membrane to the other. Secondary active transport is the transfer of a solute across a membrane, up its concentration gradient. The transporter binds the solute and undergoes a series of conformational changes. Transport works equally well in either direction and is driven by a chemiosmotic source of energy. Secondary active transporters include symporters and antiporters.
Identifier: GO:0008271
Synonyms: secondary active sulphate transmembrane transporter activity; sulphate porter activity
Parent terms: is a sulfate transmembrane transporter activity; is a secondary active transmembrane transporter activity
